Organism: Caenorhabditis elegans
Source: Alliance of Genome Resources curated wild-type expression

Genes expressed here (50):
- rab-6.2 (Ras-related protein rab-6.2): (Nematoda Life Stage, in situ reporter) PMID:23792950
- ent-1 (Equilibrative nucleoside transporter 3): (Nematoda Life Stage, in situ reporter) PMID:15371014
- grl-17 (Ground-like domain-containing protein): (Nematoda Life Stage, in situ reporter) PMID:17076889
- grl-9 (Ground-like domain-containing protein): (Nematoda Life Stage, in situ reporter) PMID:17076889
- nhr-100 (Nuclear hormone receptor family member nhr-100): (L2 larva Ce, in situ reporter) PMID:22901814
- nfi-1 (Nuclear factor I family protein): (Nematoda Life Stage, in situ reporter) PMID:18651662
- nhr-1 (Nuclear hormone receptor family member nhr-1;Nuclear receptor domain-containing protein): (Nematoda Life Stage, in situ reporter) PMID:38356318
- tyms-1 (Thymidylate synthase): (L3 larva Ce, immunohistochemistry) PMID:22348950; (L4 larva Ce, immunohistochemistry) PMID:22348950
- catp-6 (Cation-transporting ATPase 13A3;Cation-transporting P-type ATPase N-terminal domain-containing protein;putative cation-transporting ATPase catp-6): (Nematoda Life Stage, in situ reporter) PMID:24130856
- ncx-8 (Sodium/calcium exchanger membrane region domain-containing protein): (Nematoda Life Stage, in situ reporter) PMID:23893482
- unc-59 (Septin): (Nematoda Life Stage, expression assay) PMID:32550451
- sbp-1 (Processed sterol regulatory element binding protein sbp-1): (L2 larva Ce, in situ reporter) PMID:22901814
- cst-1 (Serine/threonine-protein kinase cst-1 37kDa subunit): (Nematoda Life Stage, in situ reporter) PMID:16751106
- mkk-4 (MAP kinase kinase mkk-4): (Nematoda Life Stage, in situ reporter) PMID:11733138
- ncx-2 (Calx-beta domain-containing protein;Sodium/calcium exchanger membrane region domain-containing protein): (Nematoda Life Stage, in situ reporter) PMID:23893482
- pha-4 (Defective pharyngeal development protein 4): (L1 larva Ce, in situ reporter) PMID:22901814
- plp-1 (Transcriptional activator plp-1): (Nematoda Life Stage, immunohistochemistry) PMID:33051256; (Nematoda Life Stage, in situ reporter) PMID:33051256
- mps-4 (MinK-related peptide, potassium channel accessory subunit protein 4): (Nematoda Life Stage, immunohistochemistry) PMID:17491013
- sax-7 (Fibronectin type-III domain-containing protein;Neuroglian): (Nematoda Life Stage, immunohistochemistry) PMID:18791240
- nurf-1 (Bromo domain-containing protein;Bromodomain-containing protein;DDT domain-containing protein;Nucleosome-remodeling factor subunit NURF301;Nucleosome-remodeling factor subunit NURF301-like): (Nematoda Life Stage, in situ reporter) PMID:17244357
- doxa-1 (Dual oxidase maturation factor 1): (Nematoda Life Stage, in situ reporter) PMID:23028364
- cfz-2 (Frizzled-2): (Nematoda Life Stage, in situ reporter) PMID:17076889
- snpc-1.3 (SNAPc (Small Nuclear RNA Activating Complex) homolog): (Nematoda Life Stage, in situ reporter) PMID:17244357
- ifc-2 (IF rod domain-containing protein;Intermediate Filament, C;Intermediate filament protein ifc-2): (Nematoda Life Stage, in situ reporter) PMID:32081918; (Nematoda Life Stage, expression assay) PMID:29945901; 1 more
- hyl-2 (Ceramide synthase hyl-2): (Nematoda Life Stage, in situ reporter) PMID:19372430
- nasp-1 (Protein NASP homolog 1): (Nematoda Life Stage, in situ reporter) PMID:23918784
- chs-2 (Chitin synthase chs-2;chitin synthase): (Nematoda Life Stage, in situ reporter) PMID:11589574
- itr-1 (Inositol 1,4,5-trisphosphate receptor itr-1): (Nematoda Life Stage, in situ reporter) PMID:10610772
- rib-1 (Exostosin-1 homolog): (3-fold embryo Ce, in situ reporter) PMID:28068429; (2-fold embryo Ce, in situ reporter) PMID:28068429; 3 more
- ncx-10 (Sodium/calcium exchanger membrane region domain-containing protein): (Nematoda Life Stage, in situ reporter) PMID:23893482
- mom-5 (Protein mom-5): (Nematoda Life Stage, in situ reporter) PMID:17076889
- idpa-3 (Glycine Rich Secreted Protein): (Nematoda Life Stage, in situ reporter) PMID:36259463
- srr-2 (Gustatory receptor): (Nematoda Life Stage, in situ reporter) PMID:29293491
- nhr-63 (Nuclear Hormone Receptor family): (Nematoda Life Stage, in situ reporter) PMID:17244357
- nhr-117 (Nuclear Hormone Receptor family): (Nematoda Life Stage, in situ reporter) PMID:23586691
- inx-11 (Innexin;Innexin-11): (Nematoda Life Stage, in situ reporter) PMID:12064609
- gon-14 (HAT C-terminal dimerization domain-containing protein): (Nematoda Life Stage, in situ reporter) PMID:15133127
- pha-2 (Homeobox protein HEX homolog pha-2): (L1 larva Ce, in situ reporter) PMID:22901814; (L3 larva Ce, in situ reporter) PMID:22901814; 1 more
- ent-2 (Equilibrative nucleoside transporter 3): (Nematoda Life Stage, in situ reporter) PMID:15371014
- cwn-2 (Protein Wnt-2): (Nematoda Life Stage, in situ reporter) PMID:20711352; (Nematoda Life Stage, RNA in situ) PMID:21653614
- csq-1 (Calsequestrin): (Nematoda Life Stage, in situ reporter) PMID:11058082
- mtl-1 (Metallothionein-1): (Nematoda Life Stage, in situ reporter) PMID:15328611
- chup-1 (Cholesterol uptake protein 1): (Nematoda Life Stage, in situ reporter) PMID:22479487
- ceh-5 (Homeobox protein ceh-5): (Nematoda Life Stage, in situ reporter) PMID:32601060
- dhs-16 (3beta-hydroxysteroid dehydrogenase dhs-16): (Nematoda Life Stage, in situ reporter) PMID:22505847
- nhr-66 (Nuclear hormone receptor family member nhr-66): (Nematoda Life Stage, in situ reporter) PMID:23586691
- mrpl-44 (Large ribosomal subunit protein mL44): (Nematoda Life Stage, in situ reporter) PMID:21611156
- tth-1 (Thymosin beta): (adult Ce, immunohistochemistry) PMID:15269284; (larva Ce, immunohistochemistry) PMID:15269284
- ubl-5 (Ubiquitin-like protein 5): (Nematoda Life Stage, in situ reporter) PMID:28844202
- hum-7 (Unconventional myosin-IXa-like): (adult Ce, expression assay) PMID:30389847; (larva Ce, expression assay) PMID:30389847

Further genes annotated to more specific terms (219):
myo-2, flp-1, cysl-1, unc-62, rsef-1, flp-13, avr-15, lys-8, sqr-1, dbl-1, inx-8, rig-6, ooc-5, ckb-3, ins-10, pezo-1, F10C2.5, glr-7, frpr-18, kal-1, ztf-11, ins-27, ntc-1, nlp-3, ceh-38,
ceh-82, sap-49, glr-2, ace-4, phat-3, pnc-1, eat-2, ceh-58, phat-1, che-3, sptf-3, trxr-1, smoc-1, abu-7, pudl-2, pqn-8, ceh-39, sng-1, Y110A2AL.2, unc-7, spp-12, lin-41, unc-129, acr-15, idpp-12,
inx-10, gly-2, unc-4, unc-17, str-97, ceh-18, lite-1, inx-7, srab-4, ceh-32, lury-1, ncr-1, hmgr-1, unc-6, ceh-74, inx-20, inx-14, Y8A9A.2, flp-21, ref-1, ceh-30, inx-18, ceh-100, unc-46, cbs-1,
unc-8, flp-17, hlh-2, nas-3, ace-3, inx-9, ilys-1, ceh-22, rig-3, sup-37, zig-4, R05G6.10, ceh-20, xrn-2, flp-5, ceh-44, wrt-3, flp-4, K05B2.2, ceh-21, trhr-1, kel-1, inx-13, srlf-30, glna-1,
lev-11, smp-2, gpla-1, lam-3, inx-12, F41C3.8, cdr-4, ceh-89, cdh-4, idpb-1, inx-3, phat-5, F01F1.2, efn-2, C10C6.7, glr-8, ace-1, let-60, W08E12.4, ser-2, W05B10.4, mvb-12, nas-12, cua-1, oig-4,
ser-7, unc-47, ddn-1, sulp-3, Y47D3A.14, F54C9.7, ceh-6, ace-2, dkf-1, ncam-1, unc-9, phat-4, idpb-3, trh-1, flp-2, srsx-30, nlr-1, lin-11, flp-32, ttx-1, vab-15, fax-1, mir-234, scl-3, cho-1,
cfi-1, pax-1, F15D4.5, ceh-79, anmt-2, gap-2, unc-32, exc-7, nlp-13, F59B2.12, flp-18, phat-6, nas-6, B0280.7, zag-1, hlh-3, gur-3, flp-26, myrf-1, nlp-8, irx-1, lim-7, prdx-2, ceh-41, dop-5,
aex-2, pac-1, eat-20, egl-19, T05B4.13, cdh-10, nas-15, elt-4, ceh-34, spp-7, phat-2, grl-11, gly-11, unc-53, ceh-48, ten-1, daf-12, gly-15, rig-5, eat-4, aff-1, eat-5, egl-36, ric-19, smf-2,
ceh-27, abu-14, inx-6, alr-1, tor-2, ceh-24, cyp-33E2, ceh-53, kpc-1, tbx-2, Y76B12C.3, paqr-2, hlh-1, inx-2, ilys-3, ceh-88, gpa-2, rga-3, gpa-1

Structure: terminal bulb
the last, posterior bulb of the pharynx.
Identifier: WBbt:0003732
Parent terms: is a pharyngeal segment
Child terms with annotated genes: M2 neuron (48); mc3 (8); mc2 (14); g2 (27); g1 (32); pm7 (41); pm6 (50); pm5 (42); pm8 (33); M5 neuron (42); M1 neuron (39); I6 neuron (34); I5 neuron (43); I4 neuron (48); grinder (4)
